C1orf63
Homo sapiens, miEAA, NPInter mature

microRNAs (52):
hsa-miR-1224-3p, hsa-miR-1260a, hsa-miR-1260b, hsa-miR-129-5p, hsa-miR-132-3p, hsa-miR-133a-3p, hsa-miR-133b, hsa-miR-136-3p, hsa-miR-141-3p, hsa-miR-147b-3p, hsa-miR-16-2-3p, hsa-miR-187-3p, hsa-miR-18a-3p, hsa-miR-18b-5p, hsa-miR-1914-3p, hsa-miR-195-3p, hsa-miR-19a-3p, hsa-miR-205-3p, hsa-miR-212-5p, hsa-miR-224-5p, hsa-miR-26a-1-3p, hsa-miR-31-5p, hsa-miR-3126-3p, hsa-miR-320b, hsa-miR-320c,
hsa-miR-320d, hsa-miR-335-3p, hsa-miR-338-3p, hsa-miR-33a-3p, hsa-miR-33b-3p, hsa-miR-375-3p, hsa-miR-379-3p, hsa-miR-381-3p, hsa-miR-384, hsa-miR-409-5p, hsa-miR-410-3p, hsa-miR-4282, hsa-miR-4318, hsa-miR-4429, hsa-miR-506-3p, hsa-miR-513a-3p, hsa-miR-532-3p, hsa-miR-548u, hsa-miR-549a-3p, hsa-miR-579-3p, hsa-miR-592, hsa-miR-599, hsa-miR-641, hsa-miR-664a-3p, hsa-miR-892a,
hsa-miR-9-3p, hsa-miR-9-5p
